Serpiginous choroiditis
Homo sapiens, Enrichr library Rare Diseases AutoRIF Gene Lists

Set type: genes associated with a disease
Resource: https://amp.pharm.mssm.edu/geneshot/

Genes (17):
- ABO (ABO, alpha 1-3-N-acetylgalactosaminyltransferase and alpha 1-3-galactosyltransferase)
- AMN (amnion associated transmembrane protein)
- BAD (BCL2 associated agonist of cell death)
- C3 (complement C3)
- FES (FES proto-oncogene, tyrosine kinase)
- GALE (UDP-galactose-4-epimerase)
- GAN (gigaxonin)
- HRC (histidine rich calcium binding protein)
- KY (kyphoscoliosis peptidase)
- MIOS (meiosis regulator for oocyte development)
- MSC (musculin)
- NODAL (nodal growth differentiation factor)
- POLE (DNA polymerase epsilon, catalytic subunit)
- RPE (ribulose-5-phosphate-3-epimerase)
- SRI (sorcin)
- TST (thiosulfate sulfurtransferase)
- VEGFA (vascular endothelial growth factor A)
